intellectual developmental disorder with hypotonia, impaired speech, and dysmorphic facies
Caenorhabditis elegans, Alliance of Genome Resources disease annotations

An autosomal dominant intellectual developmental disorder that is characterized by global developmental delay with impaired intellectual development and poor or absent speech, hypotonia, ophthalmologic abnormalities, and nonspecific dysmorphic features, and that has material basis in heterozygous mutation in the TNPO2 gene on chromosome 19p13.

Identifier: DOID:0081262
Synonyms: IDDHISD; TNPO2-related condition
Parent terms: is a autosomal dominant intellectual developmental disorder; is a Facies; is a Language Development Disorders; is a Muscle Hypotonia
Evidence codes: IEA electronic annotation

Associated genes (1):
- imb-2 (Importin N-terminal domain-containing protein): implicated via orthology, IEA based on TNPO2 (Hsa), Tnpo (Dme)
